# CHCHD3 (coiled-coil-helix-coiled-coil-helix domain containing 3)

Organism: Homo sapiens
Source: ChEA3, GTEx co-expression library
Content: the 300 genes whose expression follows the factor's most closely across GTEx samples

Co-expressed genes (300):
NIPSNAP2, MRPS9, UQCRFS1, HCCS, GYS1, MRPL15, PTGES3L, MYOM1, COX10, SRL, PDHX, ACTN2, TMEM143, PROB1, SMYD1, MDH2, EIF2B3, NNT, RPL3L, MYOM3, NDUFA9, ZNF106, IMMT, ASB10, NDUFS1,
GTPBP8, PLPP7, MYPN, MTLN, ANO5, SPAG7, UQCRC2, TNNC1, ASB11, NDUFS4, DCAF6, CS, AFG3L2, SAMM50, SUCLA2, VDAC1, TRIM54, SMPX, RTN4IP1, PDHB, RNFT1-DT, SDHB, MRPS7, VWA8, CAV3,
MALSU1, CLIC5, NDUFB10, LRRC39, FITM1, DLAT, PPP1R3A, UNC45B, MB, LMOD3, PGM1, MRPS18B, MRPL46, ENO3, GOT2, OGDH, FSD2, SLC25A12, VDAC3, ADSL, AIMP2, KBTBD12, POPDC3, CKMT2, ALPK3,
RPP14, MRPL1, PRKAA2, USP13, C19orf47, LRRC2, KPNA4, RBM24, ENDOG, TCAP, BTBD1, MAPDA, SGCG, NDUFA12, TXLNB, CCDC43, NDUFV2, PFKM, TRDN, STYXL2, DLD, ADSS1, MACROD1, CFL2, BZW2,
GNPAT, PARVB, APOBEC2, QRSL1, HADHB, DTWD2, PERM1, MYO18B, COPS5, C10orf71, NFU1, FUNDC2, PDLIM5, TIMM21, FBXO40, SH3BGR, COX5A, ASB15, ASB2, PDE4DIP, PACSIN3, LDB3, POPDC1, LMOD2, MRPL58,
HADHA, COQ10A, COQ6, NDUFA6, SYNPO2L, PSMD7, ACO2, MYOM2, NDUFV3, ZNF41, PCBD2, FILIP1, NDUFB3, NRAP, KGD4, MRPS30, COX7A1, AAMDC, TMEM38B, CAVIN4, MRPS22, PDHA1, NT5C1A, OBSCN, CMYA5,
ABCB7, ACADM, MRPS28, EMC6, UBR3, COQ3, TIMMDC1, COX6A2, KPNA3, ATP2A2, CKM, SLC25A4, PRKAG1, LRRC14B, WWP1, FH, MRPS33, UQCRC1, GRSF1, NDUFS2, GPD1L, RAD23A, TMEM182, CUL4A, SYPL2,
SMIM26, PHYH, UTP11, ZC3HC1, TAF12-DT, ETFA, SDHA, CHCHD4, MRPS16, PYGM, CUTC, RPUSD4, MRS2, MTERF3, TMEM38A, MRPL2, PHKG1, ENAM, FASTKD2, COQ9, CYC1, TRPT1, SLC2A4, TMOD1, NFE2L1,
UBE2D4, ADPRHL1, NDUFS7, STBD1, NDUFB9, SDHD, MRPS18A, MYH7, USP28, NIPSNAP3B, PPTC7, UQCRHL, FEM1A, TMEM126A, PEBP4, MRPS10, MLYCD, SGCA, NDUFB4, IDH3A, AK1, TMEM11, ATP5PF, CAND2, PSMC1,
CUL5, DUSP13B, SMIM30, MFN2, RAPSN, ASB8, KCNA7, MYOZ1, EYA4, RILPL1, NDUFA7, RPP25L, KLHL31, PRKN, PPP2R3A, RRAGD, KBTBD13, COQ5, POLR3GL, IDH2, NMNAT1, HRC, FASTKD5, DUSP3, EPM2A,
SRPK3, NDUFAF5, COQ8A, PSMB6, MNAT1, VDAC2, UBE3A, MYOT, SLC25A11, SLCO5A1, ALPK2, ASB12, COQ7, DMAC1, BCL2L13, COPS4, CASQ1, SMCO1, MIMS1, HMGN3-AS1, RWDD2B, MLH1, RNF123, RAB12, HSPB6,
CAP2, HSDL2, PRADC1, NDUFAF1, NUBPL, HJV, LRRC20, NARS2, GTF3C6, ASB16, MRPS17, DHRS7C, PAIP1, PHTF2, COX7B, ART3, FYCO1, ACTA1, SLN, DNAJC19, PLAA, HSPB2, TRIM72, ZYG11B, NEXN
